Organism: Homo sapiens
Source: miEAA, miRWalk Pathways mature

microRNAs (167):
hsa-miR-483-5p, hsa-miR-429, hsa-miR-200a-3p, hsa-miR-877-3p, hsa-miR-193b-3p, hsa-miR-340-3p, hsa-miR-184, hsa-miR-191-5p, hsa-miR-320b, hsa-miR-17-3p, hsa-miR-421, hsa-miR-1914-3p, hsa-miR-10a-5p, hsa-miR-365a-3p, hsa-miR-140-3p, hsa-miR-199a-3p, hsa-miR-324-5p, hsa-miR-301b-3p, hsa-miR-23b-3p, hsa-miR-142-3p, hsa-miR-27b-3p, hsa-miR-22-3p, hsa-miR-328-3p, hsa-miR-10b-5p, hsa-miR-31-5p,
hsa-miR-122-5p, hsa-miR-1-3p, hsa-miR-423-3p, hsa-miR-132-3p, hsa-miR-16-5p, hsa-miR-744-3p, hsa-miR-326, hsa-miR-96-5p, hsa-miR-92a-3p, hsa-miR-27a-3p, hsa-miR-425-5p, hsa-miR-181d-5p, hsa-miR-20b-5p, hsa-miR-548d-3p, hsa-miR-98-5p, hsa-miR-559, hsa-miR-484, hsa-miR-214-3p, hsa-miR-29c-3p, hsa-miR-424-5p, hsa-miR-652-3p, hsa-miR-30c-5p, hsa-let-7b-5p, hsa-miR-519d-3p, hsa-miR-708-5p,
hsa-miR-15a-3p, hsa-miR-186-5p, hsa-miR-143-3p, hsa-miR-622, hsa-miR-455-3p, hsa-miR-126-3p, hsa-miR-15a-5p, hsa-miR-324-3p, hsa-miR-182-5p, hsa-miR-145-5p, hsa-let-7c-5p, hsa-miR-124-3p, hsa-miR-497-5p, hsa-miR-181a-5p, hsa-miR-25-3p, hsa-miR-101-3p, hsa-miR-451a, hsa-miR-30c-2-3p, hsa-miR-192-5p, hsa-miR-1914-5p, hsa-miR-20a-5p, hsa-miR-3615, hsa-miR-24-2-5p, hsa-miR-141-3p, hsa-miR-125a-5p,
hsa-miR-342-3p, hsa-let-7a-5p, hsa-miR-200c-3p, hsa-miR-30b-5p, hsa-miR-17-5p, hsa-miR-590-3p, hsa-miR-155-5p, hsa-miR-505-3p, hsa-let-7f-5p, hsa-miR-372-3p, hsa-miR-146b-5p, hsa-miR-766-3p, hsa-miR-152-3p, hsa-miR-19a-3p, hsa-miR-423-5p, hsa-miR-24-3p, hsa-miR-199a-5p, hsa-miR-30a-5p, hsa-miR-20a-3p, hsa-miR-133a-3p, hsa-miR-133b, hsa-miR-33a-5p, hsa-miR-302d-3p, hsa-miR-505-5p, hsa-miR-520b-3p,
hsa-miR-30e-3p, hsa-miR-9-5p, hsa-miR-128-3p, hsa-miR-1229-3p, hsa-miR-21-5p, hsa-miR-215-5p, hsa-miR-200b-3p, hsa-miR-1296-5p, hsa-miR-769-3p, hsa-miR-320a-3p, hsa-miR-32-5p, hsa-miR-148a-3p, hsa-miR-30a-3p, hsa-miR-197-3p, hsa-miR-185-5p, hsa-miR-28-5p, hsa-miR-93-3p, hsa-let-7i-5p, hsa-miR-1910-5p, hsa-miR-217-5p, hsa-miR-31-3p, hsa-miR-769-5p, hsa-miR-103a-3p, hsa-miR-100-5p, hsa-miR-149-5p,
hsa-miR-15b-5p, hsa-miR-7-5p, hsa-miR-149-3p, hsa-miR-204-5p, hsa-miR-370-3p, hsa-miR-877-5p, hsa-miR-378a-5p, hsa-miR-302c-3p, hsa-miR-194-5p, hsa-miR-335-5p, hsa-miR-302b-3p, hsa-miR-615-3p, hsa-miR-93-5p, hsa-miR-221-3p, hsa-miR-181c-5p, hsa-miR-375-3p, hsa-let-7e-5p, hsa-miR-146a-5p, hsa-miR-433-3p, hsa-miR-224-5p, hsa-miR-205-5p, hsa-miR-26b-5p, hsa-miR-99a-5p, hsa-miR-19b-3p, hsa-miR-199b-5p,
hsa-miR-337-3p, hsa-miR-1301-3p, hsa-miR-744-5p, hsa-miR-148b-3p, hsa-let-7g-5p, hsa-miR-26a-5p, hsa-miR-331-3p, hsa-miR-34a-5p, hsa-miR-18a-3p, hsa-miR-378a-3p, hsa-miR-125b-5p, hsa-miR-106b-5p, hsa-miR-132-5p, hsa-miR-222-3p, hsa-miR-542-5p, hsa-miR-92b-3p, hsa-miR-302a-3p

microRNA set: P00018 EGF receptor signaling pathway
